microRNA set: Chm
Species: Mus musculus
Database: miEAA, miRTarBase mature

microRNAs (8):
mmu-miR-25-3p mmu-miR-32-5p mmu-miR-363-3p mmu-miR-367-3p mmu-miR-767 mmu-miR-770-5p mmu-miR-92a-3p mmu-miR-92b-3p
